short humerus
Mus musculus (genes given as human orthologs), Harmonizome dataset MPO Gene-Phenotype Associations

Underdevelopment of the humerus. (Human Phenotype Ontology, HP_0005792)

Link: http://www.informatics.jax.org/searches/Phat.cgi?id=MP:0004351
Set type: phenotype
Association: gene-phenotype associations from phenotyping studies of knockout mice
Measurement: association by various assays depending on phenotype

Genes (37):
ACAN BMP5 BPNT2 COL2A1 CSGALNACT1 DYM EVC FGF9 FGFR3 FOXC1 GDF5 GLI2 GLI3 HOXD9 IFT172 IHH INPP4B LEP MMP14 MMP16 NABP2 NPR2 PAPPA2 PDS5B PHEX
PKDCC POSTN PRKG2 PTHLH ROR2 RPL38 SMPD3 TBX15 VKORC1 WNT5A WNT7A XYLT1
